Organism: Mus musculus
Source: Enrichr library MGI Mammalian Phenotype 2017
Set type: genes associated with a phenotype

Genes (20):
Pten, Nr6a1, Gli3, Osr1, Cep41, Hsd17b7, Lrp1, Hif1a, Csnk2a1, Dlx3, Hspg2, Gps1, Tmem100, Ptpn12, Smo, Memo1, Diaph3, Gjc1, Cd36, Scrib

Gene set: MP:0000288 abnormal pericardium morphology
